Gene set: H3K9me3_Chondrocytes from Bone Marrow Derived Mesenchymal Stem Cell Cultured Cells
Species: Homo sapiens
Database: Harmonizome dataset Roadmap Epigenomics Histone Modification Site Profiles
Set type: histone modification site profile
Association: gene-histone modification site profile associations by modification of histone near gene in cell or tissue
Measurement: histone DNA-binding by ChIP-seq

Genes (59):
- ANK3 (ankyrin 3)
- ARHGAP39 (Rho GTPase activating protein 39)
- CADPS (calcium dependent secretion activator)
- CYP2J2 (cytochrome P450 family 2 subfamily J member 2)
- FAAH (fatty acid amide hydrolase)
- FAM90A10 (family with sequence similarity 90 member A10)
- FLT3 (fms related receptor tyrosine kinase 3)
- FTHL17 (ferritin heavy chain like 17)
- GHSR (growth hormone secretagogue receptor)
- GPR101 (G protein-coupled receptor 101)
- H3C6 (H3 clustered histone 6)
- H4C6 (H4 clustered histone 6)
- HOXD3 (homeobox D3)
- HSP90AA4P (heat shock protein 90 alpha family class A member 4, pseudogene)
- JAKMIP1 (janus kinase and microtubule interacting protein 1)
- KCNA3 (potassium voltage-gated channel subfamily A member 3)
- KIR3DL3 (killer cell immunoglobulin like receptor, three Ig domains and long cytoplasmic tail 3)
- LHX1 (LIM homeobox 1)
- LOC100129520
- LOC100500773
- LOC100507205
- LOC285484
- LOC285593
- MIR134 (microRNA 134)
- MIR329-2 (microRNA 329-2)
- MIR382 (microRNA 382)
- MIR431 (microRNA 431)
- MIR520A (microRNA 520a)
- MSL3B (MSL complex subunit 3B)
- MTMR1 (myotubularin related protein 1)
- NOS3 (nitric oxide synthase 3)
- OR10H3 (olfactory receptor family 10 subfamily H member 3)
- OR10H4 (olfactory receptor family 10 subfamily H member 4)
- OR1F1 (olfactory receptor family 1 subfamily F member 1)
- OR4D5 (olfactory receptor family 4 subfamily D member 5)
- OR4N4 (olfactory receptor family 4 subfamily N member 4)
- OTP (orthopedia homeobox)
- PAX5 (paired box 5)
- PAX9 (paired box 9)
- PCDH17 (protocadherin 17)
- PPEF1 (protein phosphatase with EF-hand domain 1)
- PWRN2 (Prader-Willi region non-protein coding RNA 2)
- REG3A (regenerating family member 3 alpha)
- ROCK1P1 (Rho associated coiled-coil containing protein kinase 1 pseudogene 1)
- SDR42E1 (short chain dehydrogenase/reductase family 42E, member 1)
- SHE (Src homology 2 domain containing E)
- SIX6 (SIX homeobox 6)
- SNORD116-4 (small nucleolar RNA, C/D box 116-4)
- SNX16 (sorting nexin 16)
- SPIN3 (spindlin family member 3)
- TARM1 (T cell-interacting, activating receptor on myeloid cells 1)
- TDRD10 (tudor domain containing 10)
- USP29 (ubiquitin specific peptidase 29)
- VAX1 (ventral anterior homeobox 1)
- WT1 (WT1 transcription factor)
- WT1-AS (WT1 antisense RNA)
- ZCCHC12 (zinc finger CCHC-type containing 12)
- ZNF354C (zinc finger protein 354C)
- ZNF780B (zinc finger protein 780B)
